Organism: Homo sapiens
Source: ChEA3 tissue library, other lower GI
Content: genes co-expressed with the factor in samples of this tissue

Co-expressed genes (300):
RP11-350D17.3 FOXF2 LCN9 IGLON5 SSXP10 NUTM2F CFL1P4 GNAI2P1 CHCHD3P1 MSNP1 FEV SNRPGP8 CTB-60B18.23 GPR142 ANKRD63 GPR119 TUBB8P6 C1QL1 DYNLL1P3 AC005014.5 PKMP2 PRR13P4 RAP1BP1 RP11-481K9.4 PABPC1P10
ANGPTL6 NTN3 CLIC1P1 INSM1 RP11-261B23.1 FOXO6 WASF4P RP11-615I2.3 LA16C-3G11.7 RP11-524L6.2 TUBB4BP7 RP11-467N20.7 AC009502.1 HLA-DRB8 GDF10 NECTIN1 NTN1 JPH2 CYP4F27P RP11-396C23.3 CHGA TSPAN7 RP11-76H14.5 AMH SCN4B
RP11-451J24.1 RHBDF1P1 RP11-77P16.1 TMEM238 RAB1C DPP3P1 RPL7P3 SDC4P GRIK5 FCF1P4 HTRA3 HNRNPA1P18 HNRNPA3P16 FLT1P1 EMILIN1 RP11-144G6.13 CAP1P2 RP11-815J4.5 COL4A6 SLC25A5P8 PFN1P11 SSTR5 ZNRF2P1 NFIX SAR1AP1
PGAM1P2 ATP5MC2P1 GDNF KCNH2 PCDHGB4 PLPPR3 RP11-286H14.4 NRARP BTBD17 C1DP2 PHF2P2 SORCS2 ZFPM1 AP000593.5 VDAC1P10 RP11-759L5.2 SLC25A5P4 CTA-714B7.4 FZD8 RP11-147K6.2 FOXP4 LLPAC-136A2.1 GNG8 PYY RP11-241F15.9
RP11-355K23B.1 FNDC1 PES1P2 TNRC18 ABCB10P4 MRPL2P1 RP11-434H6.2 HS6ST1P1 BTF3P9 HSPB7 RP13-75G22.1 TBX15 CHGB H1-10 HMGA1P6 CTD-2501O3.2 FXYD6P1 CCKBR LAPTM4BP1 CCT4P1 RP11-672L10.5 CEBPA RP11-555H23.1 ENTR1P2 CTD-2122P11.1
FTH1P5 HNRNPH1P3 RPS15AP9 KANK4 TACR2 SHC1P1 COL2A1 RPL7P5 RP13-766D20.1 RP11-166J22.1 RPLP0P11 AC017079.3 RPS7P6 TRIL CYCSP42 EFNB1 RP11-305L7.5 SPEG EEF1A1P15 HINT1P2 ARL2BPP2 CRYBA2 VSTM2L YRDCP1 THRA
RP11-429H5.1 CTD-2620I22.2 RP6-29D12.3 BAHCC1 RP11-28P17.3 GYG2 DACT3 TCF21 SNRPCP8 NUCLEOLINP2 TBCAP1 NEURL1 SDC3 ZNF865 PRKAR1AP1 AC114755.4 RP11-342M1.7 RANP6 RP5-836E8.1 EFNA2 PPIL1P1 RP11-416L21.2 ADGRB2 RP11-438O11.1 LRP5
RPL36AP6 PCDHGB6 IGDCC4 NKX2-3 DHRS7C MYL9 CAPN6 RP11-543B16.2 PIK3R2 MEX3D NCS1 CDC42EP5 SKI SPNS2 KCNMA1 FRZB RP11-350J20.9 PKD1P5 AC234582.1 BMP4 RP4-724P12.1 ADGRL1 RPS15AP25 MN1 ST13P18
SMTN PCSK1N FOXF1 RAVER1 FZD7 RP11-92C4.4 ALKAL1 ITLN1 RP11-322A17.1 PRR12 CCNQP2 RPSAP23 SSX4 SSX4B ASB2 PADI2 COLEC12 EPHB2 CNN1 LTBP4 RP11-136G2.1 FOXA1 ZNF219 ARHGEF10L AC004920.2
NECAP1P1 MTSS2 WDR82P2 WIF1 AC009014.3 NEUROG3 RP11-39C10.1 OLA1P1 MAB21L2 DACT1 CASR RP11-80H5.5 COL13A1 ERBB2 RP11-329A14.2 EPPK1 GLT6D1 RP11-129H15.4 MICALL1 FTH1P2 AC108039.1 WSCD2 STARD10 FBRSL1 ELN
VTA1P2 BIN2P2 RP3-426I6.2 TINAGL1 RP11-344E13.1 RSPO2 RASD2 C2orf72 KHSRP RP1-161N10.1 NEURL1B NCAM1 ITGB1P1 IRF2BPL ZFTA MDFI MNX1 CNTN2 RPL17P51 LTBP3 RFLNA COL16A1 SFRP2 GPR148 RP11-804M7.2
VSTM2A RP11-96C23.12 PPP1R12B FOXD2 GAPDHP51 HSPD1P2 RP11-804H8.5 CLIC6 LRRC4B RP11-334L9.1 PPP1R1A ITM2C FAM8A3P TLE3 VDAC1P6 RP3-406A7.1 FHL1 EEF1A1P27 RP11-958J22.2 GCG API5P1 KLK15 RP1-101G11.2 MEGF8 NACC2

Transcription factor: PITX1 (paired like homeodomain 1)
